Organism: Homo sapiens
Source: Gene Ontology annotations
Aspect: molecular function
Evidence codes: IBA biological aspect of ancestor; IEA electronic annotation; ISS sequence or structural similarity

Genes annotated directly (1):
- FTCD: enables, IEA; ISS; IBA

GO term: formimidoyltetrahydrofolate cyclodeaminase activity
Catalysis of the reaction: 5-formimidoyltetrahydrofolate + 2 H+ = 5,10-methenyltetrahydrofolate + NH4.
Identifier: GO:0030412
Parent terms: is a ammonia-lyase activity
